Organism: Streptococcus pyogenes
Source: iModulonDB, dataset modulome
Method: independent component analysis of an RNA expression compendium
Expression variance explained: 1.04%

Member genes:
- cglB (SP5448_00610): competence protein CglB [Function unknown]
- SP5448_00635: competence protein ComG [Function unknown]
- int3 (SP5448_02205): recombinase [Replication, recombination and repair]
- SP5448_02210: hypothetical protein [Function unknown]
- SP5448_02215: hypothetical protein [Function unknown]
- ps115_1 (SP5448_02220): XRE family transcriptional regulator [Transcription]
- SP5448_02230: hypothetical protein [Function unknown]
- rlmL_1 (SP5448_02320): DNA methyltransferase [Replication, recombination and repair]
- SP5448_02325: hypothetical protein [Function unknown]
- SP5448_02470: streptodornase [Nucleotide transport and metabolism]
- SP5448_03495: hypothetical protein [Function unknown]
- SP5448_03525: DNA-binding protein [Transcription]
- SP5448_03550: hypothetical protein [Function unknown]
- SP5448_04380: hypothetical protein [Function unknown]
- SP5448_04390: XRE family transcriptional regulator [Function unknown]
- SP5448_04405: prephenate dehydrogenase [Replication, recombination and repair]
- SP5448_04410: DNA replication protein [Function unknown]
- SP5448_04420: hypothetical protein [Function unknown]
- SP5448_04430: hypothetical protein [Function unknown]
- SP5448_04435: single-stranded DNA-binding protein [Function unknown]
- SP5448_04445: hypothetical protein [Function unknown]
- SP5448_04455: hypothetical protein [Function unknown]
- SP5448_04460: hypothetical protein [Function unknown]
- SP5448_04465: hypothetical protein [Function unknown]
- SP5448_04485: hypothetical protein [Function unknown]
- SP5448_04490: hypothetical protein [Function unknown]
- SP5448_07280: Cro/Cl family transcriptional regulator [Transcription]

iModulon: Phage_3-2 iModulon
Regulator: Phage_3
Category: Uncharacterized
Overlap with the known regulon: precision 37%, recall 20%
